Organism: Homo sapiens
Source: Harmonizome dataset Pathway Commons Protein-Protein Interactions
Set type: interacting protein
Association: protein-protein associations from low-throughput or high-throughput protein-protein interaction data
Measurement: association by data aggregation

Genes (190):
ACADM, ADARB2, ADH5, ADNP, ALDH18A1, ALPP, ARID4A, ARID4B, ARID5B, ARK2N, AUTS2, BBX, BCAS2, BCKDK, BCL11A, BCL11B, BCR, BEND3, BMI1, BRD2, BRMS1, BRMS1L, CCDC59, CCNL1, CCNL2,
CDC5L, CDK11A, CDK11B, CDK2AP1, CDYL, CENPV, CHD2, CHD3, CHD4, CHD8, COIL, CSNK2A1, CSNK2A2, CSNK2B, CTBP1, DCAF7, DEK, DHX30, DNTTIP1, EED, EFCAB14, EHMT2, EIF3B, EIF3J, EMSY,
ESD, FAM120C, FBRS, FBRSL1, GATAD1, GATAD2A, GATAD2B, GPATCH2, GPC4, GSE1, GTPBP4, H2BC21, HADHA, HADHB, HAGHL, HDAC1, HDAC2, HDIP1, HIRIP3, HMG20A, HMG20B, IDH2, IKZF1, IKZF2, ING1,
ING2, INO80B, INTS1, INTS3, INTS5, INTS6, KDM1A, KDM5A, KMT2A, KPNA1, KPNA3, KPNA4, KPNA6, MBD2, MBD3, MIDEAS, MIER1, MIER2, MIER3, MTA1, MTA2, MTA3, NKAP, NKAPD1, NOLC1,
NRP1, OGT, PARP12, PCGF3, PCGF5, PFDN2, PFDN5, PFDN6, PHF12, PHF21A, PIP4K2A, PIP4K2B, PIP4K2C, PLRG1, PNN, PPP1R10, PRMT1, PRPF19, PRRC2C, PWWP2A, RANGAP1, RB1, RBAK, RBBP4, RBBP7,
RCOR1, RCOR2, RCOR3, RERE, RING1, RNF111, RNF2, RREB1, RRP1B, RSBN1, RYBP, SAP130, SAP18, SAP30, SAP30BP, SAP30L, SART1, SDAD1, SDC2, SIN3A, SIN3B, SINHCAF, SOX2, SPTBN1, SQSTM1,
SRRM1, SRSF10, STOM, SUDS3, SUMO1, SUMO2, TBL1XR1, TCOF1, THRAP3, TNRC18, TRERF1, TRMT61A, UBC, UBE2O, UNC80, VBP1, WDR26, WDR33, WDR5, YAF2, ZBTB2, ZC3H18, ZMYM2, ZMYM3, ZMYND11,
ZMYND8, ZNF106, ZNF174, ZNF217, ZNF317, ZNF362, ZNF462, ZNF512B, ZNF516, ZNF521, ZNF592, ZNF609, ZNF768, ZNF827, ZSCAN12

Gene list: ZNF687
zinc finger protein 687.  (NCBI Entrez Gene Database, 57592)
Link: http://www.ncbi.nlm.nih.gov/gene/57592
